Organism: Homo sapiens
Source: GenCC gene-disease validity submissions

Genes (1):
- SEMA4A (semaphorin 4A): limited (unknown, Labcorp Genetics (formerly Invitae)) PMID:15277503 PMID:16199541

Disease: cone-rod dystrophy 10
Identifier: MONDO:0012464
